# follicle-stimulating hormone signaling pathway

Organism: Homo sapiens
Source: Gene Ontology annotations
Aspect: biological process
Evidence codes: IBA biological aspect of ancestor; IDA direct assay; IEA electronic annotation; IMP mutant phenotype; NAS non-traceable author statement

A G protein-coupled receptor signaling pathway initiated by follicle-stimulating hormone binding to its receptor on the surface of a target cell, and ending with the regulation of a downstream cellular process.

Genes annotated directly (3):
- CGA (glycoprotein hormones, alpha polypeptide): involved in, NAS PMID:11222739
- FSHB (follicle stimulating hormone subunit beta): involved in, NAS PMID:11222739; IBA
- FSHR (follicle stimulating hormone receptor): involved in, IMP PMID:11847099; IDA PMID:24692546; IBA; IEA

Complexes and other annotated entities (2):
- Follicle Stimulating Hormone, type 1 receptor complex: involved in, IEA
- Follicle-stimulating hormone complex: involved in, NAS PMID:11222739

Identifier: GO:0042699
Synonyms: follicle stimulating hormone signaling pathway; follicle stimulating hormone signalling pathway; follicle-stimulating hormone signalling pathway
Parent terms: is a G protein-coupled receptor signaling pathway; is a ovulation cycle process; part of ovarian follicle development
